Gene set: TG(18:1(9Z)/20:5(5Z,8Z,11Z,14Z,17Z)/20:4(8Z,11Z,14Z,17Z))
Species: Homo sapiens
Database: Harmonizome dataset HMDB Metabolites of Enzymes
Link: http://www.hmdb.ca/metabolites/HMDB50236
Set type: metabolite
Association: protein-metabolite associations by manual literature curation
Measurement: association by literature curation

Genes (34):
PNLIPRP1, DGAT2, LIPG, MOGAT1, CPT1B, CES1, SLC27A1, LIPC, LIPF, LPL, APOE, APOA1, PNPLA3, CEL, P4HB, MTTP, CETP, DGAT1, PNLIP, LIPA, CPT1A, PNPLA4, CPT2, MOGAT2, PNLIPRP2,
APOB, MOGAT3, MGLL, LIPE, APOA4, APOC3, APOA5, CD36, PLB1
